microRNA set: GO0015651 quaternary ammonium group transmembrane transporter activity
Species: Homo sapiens
Database: miEAA, miRWalk GO mature

microRNAs (4):
- hsa-miR-124-3p
- hsa-miR-148b-3p
- hsa-miR-26b-5p
- hsa-miR-9-5p
